Gene set: PECAM1
Organism: Homo sapiens
Source: Harmonizome dataset MSigDB Cancer Gene Co-expression Modules
Set type: co-expressed gene
Association: gene-gene associations by co-expression of genes across collections of microarray samples
Measurement: gene expression by microarray or RNA-seq
platelet/endothelial cell adhesion molecule 1. The protein encoded by this gene is found on the surface of platelets, monocytes, neutrophils, and some types of T-cells, and makes up a large portion of endothelial cell intercellular junctions. The encoded protein is a member of the immunoglobulin superfamily and is likely involved in leukocyte migration, angiogenesis, and integrin activation. [provided by RefSeq, May 2010] (NCBI Entrez Gene Database, 5175)
Link: http://www.broadinstitute.org/gsea/msigdb/cards/GNF2_PECAM1

Genes (56):
ADA2, AIF1, AP1S2, CASP1, CCR1, CD302, CD93, CEBPB, CEBPD, CFP, CHST15, CLEC4A, CMTM6, CTSS, CYBB, DUSP1, FCER1G, FCN1, FGL2, HCK, HSD17B11, IFNGR1, IGSF6, ITGB2, LILRA1,
LILRA2, LILRA6, LILRB2, LILRB3, LST1, MAFB, MCL1, MFSD1, MS4A6A, NCF2, NOD2, PECAM1, PLBD1, PPT1, PSAP, PYCARD, RGS2, RNF130, S100A4, SH3BGRL3, TBXAS1, TCIRG1, THEMIS2, TLR2, TLR8,
TMEM127, TNFAIP2, TNFRSF1B, TYMP, TYROBP, ZFP36
